Gene set: PMC2799380__F6
Species: Homo sapiens
Database: Harmonizome dataset PFOCR Pathway Figure Associations 2024
Description: Connective tissue associated signalling network common to various cardiac hypertrophy animal models and human cardiac disease (Pathway Figure Optical Character Recognition, )
Study: PMC2799380
Link: https://pfocr.wikipathways.org/figures/PMC2799380__F6.html
Set type: pathway
Association: protein-pathway associations extracted from figures in published literature
Measurement: association by literature curation

Genes (26):
- LUM (lumican)
- FLNC (filamin C)
- FBLN2 (fibulin 2)
- COL1A2 (collagen type I alpha 2 chain)
- EGFR (epidermal growth factor receptor)
- IGFBP5 (insulin like growth factor binding protein 5)
- FN1 (fibronectin 1)
- KLF9 (KLF transcription factor 9)
- SMAD4 (SMAD family member 4)
- COL1A1 (collagen type I alpha 1 chain)
- CS (citrate synthase)
- ATP1A1 (ATPase Na+/K+ transporting subunit alpha 1)
- OSMR (oncostatin M receptor)
- COL14A1 (collagen type XIV alpha 1 chain)
- TIMP2 (TIMP metallopeptidase inhibitor 2)
- SLC7A1 (solute carrier family 7 member 1)
- MATN2 (matrilin 2)
- SERPINE2 (serpin family E member 2)
- SERPINE1 (serpin family E member 1)
- APP (amyloid beta precursor protein)
- SMAD3 (SMAD family member 3)
- COL3A1 (collagen type III alpha 1 chain)
- SMAD2 (SMAD family member 2)
- ASPN (asporin)
- TIMP1 (TIMP metallopeptidase inhibitor 1)
- SULF1 (sulfatase 1)
